# Dystonia 8

Organism: Homo sapiens
Source: Enrichr library Rare Diseases AutoRIF Gene Lists
Set type: genes associated with a disease
Resource: https://amp.pharm.mssm.edu/geneshot/

Genes (24):
- PRRT2 (proline rich transmembrane protein 2)
- PRKN (parkin RBR E3 ubiquitin protein ligase)
- ABCA4 (ATP binding cassette subfamily A member 4)
- BCAN (brevican)
- REN (renin)
- PRRT1 (proline rich transmembrane protein 1)
- PDGFB (platelet derived growth factor subunit B)
- SLC2A1 (solute carrier family 2 member 1)
- LYN (LYN proto-oncogene, Src family tyrosine kinase)
- PIGN (phosphatidylinositol glycan anchor biosynthesis class N)
- CLCN1 (chloride voltage-gated channel 1)
- VIM (vimentin)
- AGA (aspartylglucosaminidase)
- CLC (Charcot-Leyden crystal galectin)
- LIPE (lipase E, hormone sensitive type)
- KCNQ2 (potassium voltage-gated channel subfamily Q member 2)
- UBC (ubiquitin C)
- PDE10A (phosphodiesterase 10A)
- KCNQ3 (potassium voltage-gated channel subfamily Q member 3)
- GPI (glucose-6-phosphate isomerase)
- KCNMA1 (potassium calcium-activated channel subfamily M alpha 1)
- FOS (Fos proto-oncogene, AP-1 transcription factor subunit)
- MR1 (major histocompatibility complex, class I-related)
- PNKD (PNKD metallo-beta-lactamase domain containing)
